Organism: Homo sapiens
Source: miEAA, miRPathDB GO Biological process mature

microRNAs (10):
- hsa-miR-9-5p
- hsa-miR-590-5p
- hsa-miR-27a-3p
- hsa-miR-21-5p
- hsa-miR-5003-5p
- hsa-miR-185-5p
- hsa-miR-10b-5p
- hsa-miR-744-5p
- hsa-miR-4761-3p
- hsa-miR-223-3p

microRNA set: negative regulation of neural precursor cell proliferation
